Organism: Homo sapiens
Source: Harmonizome dataset TISSUES Text-mining Tissue Protein Expression Evidence Scores
Set type: tissue
Association: protein-tissue associations from automated text-mining of biomedical literature
Measurement: association by text-mining

Genes (54):
CDH7, TMEM163, CDH19, MOXD1, CDH4, APEH, PTDSS2, TXNL4B, PTDSS1, HSD17B4, LSAMP, CYTL1, MEA1, MARCKS, PSENEN, NPY, TH, MYH7, GRIN2B, FOS, EMX1, ARC, GRPR, TBR1, CLEC3B,
CHAT, GRP, PPP1R1B, NMB, CALB1, NTS, AR, EIF4G2, CORT, NPS, VIP, CAMK2B, RBFOX3, MAP1B, NDUFB11, ADCYAP1R1, CALB2, ADSL, GAD2, BCS1L, ACHE, PVALB, CAMK2G, RELN, ENO2,
BDNF, TAC1, GAP43, SLC1A2

Gene set: hyperpallium
Birds have a unique pallial structure known as the hyperpallium, once called the hyperstriatum. (BRENDA Tissue and Enzyme Source Ontology, BTO_0003400)
